# PMC3977945 F3

Organism: Homo sapiens
Source: Enrichr library PFOCR Pathways 2023
Set type: genes read from a pathway figure of a published paper
Resource: https://pfocr.wikipathways.org/

Genes (12):
- APC (APC regulator of Wnt signaling pathway)
- CYLD (CYLD lysine 63 deubiquitinase)
- HECTD1 (HECT domain E3 ubiquitin protein ligase 1)
- LRP5 (LDL receptor related protein 5)
- LRP6 (LDL receptor related protein 6)
- RNF148 (ring finger protein 148)
- RNF43 (ring finger protein 43)
- SMURF1 (SMAD specific E3 ubiquitin protein ligase 1)
- SMURF2 (SMAD specific E3 ubiquitin protein ligase 2)
- USP14 (ubiquitin specific peptidase 14)
- USP15 (ubiquitin specific peptidase 15)
- ZNRF3 (zinc and ring finger 3)

Study: PMC3977945
